# calcium channel activity

Organism: Candida parapsilosis CDC317
Source: Gene Ontology annotations
Aspect: molecular function
Evidence codes: IEA electronic annotation

Enables the energy-independent facilitated diffusion of a calcium ion through a transmembrane aqueous pore or channel.

Genes annotated directly (1):
- FLC2 (flavin adenine dinucleotide transporter): enables, IEA

Identifier: GO:0005262
Parent terms: is a monoatomic cation channel activity; is a calcium ion transmembrane transporter activity
